# NONHSAG013062

Organism: Homo sapiens
Source: miEAA, NPInter mature

microRNAs (3):
- hsa-miR-144-3p
- hsa-miR-670-5p
- hsa-miR-33a-3p
